telencephalon cell migration
Sus scrofa, Gene Ontology annotations

The orderly movement of a cell from one site to another at least one of which is located in the telencephalon.

Identifier: GO:0022029
Parent terms: is a forebrain cell migration; part of telencephalon development
Child terms with annotated genes: cerebral cortex cell migration (11); tangential migration from the subventricular zone to the olfactory bulb (4); telencephalon glial cell migration (6)
Aspect: biological process
Evidence codes: IEA electronic annotation

Genes annotated directly (2):
- SLIT2 (slit guidance ligand 2): involved in, IEA
- FOXB1 (forkhead box B1): involved in, IEA

Further genes annotated to more specific terms (12):
- CDK5R1 (cyclin dependent kinase 5 regulatory subunit 1)
- DAB2IP (DAB2 interacting protein)
- DISC1 (DISC1 scaffold protein)
- LAMB1 (laminin subunit beta 1)
- LRRK2 (leucine rich repeat kinase 2)
- OGDH (oxoglutarate dehydrogenase)
- RHOA (ras homolog family member A)
- ROBO1 (roundabout guidance receptor 1)
- RTN4 (reticulon 4)
- SRGAP2 (SLIT-ROBO Rho GTPase activating protein 2)
- SUN1 (Sad1 and UNC84 domain containing 1)
- ZMIZ1 (zinc finger MIZ-type containing 1)
